ATP6V0D2 (Homo sapiens): relations recorded in MSigDB transcription factor motif sets

ATP6V0D2 has its expression controlled by JUN; SREBF1.